Organism: Homo sapiens
Source: Enrichr library Virus-Host PPI P-HIPSTer 2020
Set type: human proteins that interact, or are predicted to interact, with a virus or viral protein
Resource: http://phipster.org/

Genes (95):
- HSPA8 (heat shock protein family A (Hsp70) member 8)
- DST (dystonin)
- NAGK (N-acetylglucosamine kinase)
- TERF2 (telomeric repeat binding factor 2)
- PFAS (phosphoribosylformylglycinamidine synthase)
- UBB (ubiquitin B)
- ELAVL1 (ELAV like RNA binding protein 1)
- VARS1 (valyl-tRNA synthetase 1)
- PATJ (PATJ crumbs cell polarity complex component)
- HSP90AA1 (heat shock protein 90 alpha family class A member 1)
- PXN (paxillin)
- STAT3 (signal transducer and activator of transcription 3)
- FGB (fibrinogen beta chain)
- STX6 (syntaxin 6)
- CUL3 (cullin 3)
- BRCA1 (BRCA1 DNA repair associated)
- PLS3 (plastin 3)
- PSMD4 (proteasome 26S subunit ubiquitin receptor, non-ATPase 4)
- RAC1 (Rac family small GTPase 1)
- TARS1 (threonyl-tRNA synthetase 1)
- LILRB1 (leukocyte immunoglobulin like receptor B1)
- CALM1 (calmodulin 1)
- YWHAQ (tyrosine 3-monooxygenase/tryptophan 5-monooxygenase activation protein theta)
- TERF1 (telomeric repeat binding factor 1)
- HGS (hepatocyte growth factor-regulated tyrosine kinase substrate)
- ABI1 (abl interactor 1)
- SPTAN1 (spectrin alpha, non-erythrocytic 1)
- NPM1 (nucleophosmin 1)
- SRC (SRC proto-oncogene, non-receptor tyrosine kinase)
- SUMO2 (small ubiquitin like modifier 2)
- CSNK2A1 (casein kinase 2 alpha 1)
- EP300 (EP300 lysine acetyltransferase)
- SFN (stratifin)
- ATXN3 (ataxin 3)
- MACF1 (microtubule actin crosslinking factor 1)
- ABI2 (abl interactor 2)
- PAICS (phosphoribosylaminoimidazole carboxylase and phosphoribosylaminoimidazolesuccinocarboxamide synthase)
- ESR1 (estrogen receptor 1)
- SPTBN1 (spectrin beta, non-erythrocytic 1)
- HSPA4 (heat shock protein family A (Hsp70) member 4)
- MYH9 (myosin heavy chain 9)
- HSPA5 (heat shock protein family A (Hsp70) member 5)
- ATM (ATM serine/threonine kinase)
- UIMC1 (ubiquitin interaction motif containing 1)
- YWHAE (tyrosine 3-monooxygenase/tryptophan 5-monooxygenase activation protein epsilon)
- ARHGEF4 (Rho guanine nucleotide exchange factor 4)
- PIK3R2 (phosphoinositide-3-kinase regulatory subunit 2)
- CTNNB1 (catenin beta 1)
- PSMD1 (proteasome 26S subunit, non-ATPase 1)
- PLEC (plectin)
- ING4 (inhibitor of growth family member 4)
- UBD (ubiquitin like modifier D)
- UBC (ubiquitin C)
- ASAP2 (ArfGAP with SH3 domain, ankyrin repeat and PH domain 2)
- VCP (valosin containing protein)
- SPTBN2 (spectrin beta, non-erythrocytic 2)
- CBX5 (chromobox 5)
- CD8A (CD8 subunit alpha)
- MACROH2A1 (macroH2A.1 histone)
- ING5 (inhibitor of growth family member 5)
- YWHAG (tyrosine 3-monooxygenase/tryptophan 5-monooxygenase activation protein gamma)
- SUMO1 (small ubiquitin like modifier 1)
- BAG3 (BAG cochaperone 3)
- TRIM28 (tripartite motif containing 28)
- CDK2 (cyclin dependent kinase 2)
- CUL1 (cullin 1)
- YWHAZ (tyrosine 3-monooxygenase/tryptophan 5-monooxygenase activation protein zeta)
- EGFR (epidermal growth factor receptor)
- GRB2 (growth factor receptor bound protein 2)
- EPS15 (epidermal growth factor receptor pathway substrate 15)
- B2M (beta-2-microglobulin)
- BAIAP2L1 (BAR/IMD domain containing adaptor protein 2 like 1)
- YWHAB (tyrosine 3-monooxygenase/tryptophan 5-monooxygenase activation protein beta)
- PKM (pyruvate kinase M1/2)
- SQSTM1 (sequestosome 1)
- SPTA1 (spectrin alpha, erythrocytic 1)
- YWHAH (tyrosine 3-monooxygenase/tryptophan 5-monooxygenase activation protein eta)
- STAT1 (signal transducer and activator of transcription 1)
- PCNA (proliferating cell nuclear antigen)
- APOBEC3C (apolipoprotein B mRNA editing enzyme catalytic subunit 3C)
- ITGA4 (integrin subunit alpha 4)
- CDC42 (cell division cycle 42)
- MAP3K1 (mitogen-activated protein kinase kinase kinase 1)
- APP (amyloid beta precursor protein)
- ISG15 (ISG15 ubiquitin like modifier)
- MLH1 (mutL homolog 1)
- EZR (ezrin)
- FN1 (fibronectin 1)
- SPTBN5 (spectrin beta, non-erythrocytic 5)
- KIR3DS1 (killer cell immunoglobulin like receptor, three Ig domains and short cytoplasmic tail 1)
- RAD23B (RAD23 nucleotide excision repair protein B)
- MSN (moesin)
- RHOA (ras homolog family member A)
- BCAR1 (BCAR1 scaffold protein, Cas family member)
- USP5 (ubiquitin specific peptidase 5)

Set: Betacoronavirus England 1 ORF1a protein (gene: orf1ab)
